# Prdm8 (PR domain containing 8)

Organism: Mus musculus
Source: RegNetwork

Targets (1):
- Epm2a (epilepsy, progressive myoclonic epilepsy, type 2 gene alpha)
